# subcommissural organ

Organism: Danio rerio
Source: ZFIN single-gene phenotypes, by affected structure or process
Aspect: zebrafish anatomy

Diencephalic nucleus that is part of the synencephalon, is located adjacent to the caudal commissure and contains ciliated neurosecretory ependymal cells. From Neuroanatomy of the Zebrafish Brain.

Genes whose perturbation gives this phenotype (3):
- chl1a (cell adhesion molecule L1 like a): (morphology) sqet33mi2AEt + MO1-chl1a (AB) ZDB-PUB-200910-9
- ptk7a (protein tyrosine kinase 7a): (mislocalised) ptk7a<hsc9/hsc9> ZDB-PUB-200511-1
- sspo (SCO-spondin): (absent) sspo<icm13/icm13> ZDB-PUB-180731-1; (mislocalised) sspo<dmh4/+> ZDB-PUB-200511-1; (spatial pattern) sspo<dmh4/+> ZDB-PUB-200511-1

Identifier: ZFA:0000683
Synonyms: SCO
Parent terms: is a diencephalic nucleus; part of synencephalon
